Gene list: hepatitis c, chronic; neutropenia; thrombocytopenia
Species: Homo sapiens
Database: Harmonizome dataset GAD Gene-Disease Associations
Description: disease cluster belonging to disease group infection (Genetic Association Database)
Set type: disease
Association: gene-disease associations curated from genetic association studies
Measurement: genetic association by data aggregation from genome-wide association and other genetic association studies

Genes (12):
STAT1 IFNAR1 TYK2 IRF9 MAVS IFNAR2 JAK1 IRF7 STAT2 IRF3 IRF2 RIGI
